# Peptidase S1, trypsin family, active site

Organism: Homo sapiens
Source: Harmonizome dataset InterPro Predicted Protein Domain Annotations
Set type: protein domain
Association: protein-protein domain associations by sequence similarity to domain signatures
Measurement: association by computational motif search

Genes (101):
- ACR (acrosin)
- C1R (complement C1r)
- C1RL (complement C1r subcomponent like)
- C1S (complement C1s)
- C2 (complement C2)
- CELA1 (chymotrypsin like elastase 1)
- CELA2A (chymotrypsin like elastase 2A)
- CELA2B (chymotrypsin like elastase 2B)
- CELA3A (chymotrypsin like elastase 3A)
- CELA3B (chymotrypsin like elastase 3B)
- CFB (complement factor B)
- CFD (complement factor D)
- CFI (complement factor I)
- CMA1 (chymase 1)
- CORIN (corin, serine peptidase)
- CTRB2 (chymotrypsinogen B2)
- CTRC (chymotrypsin C)
- CTRL (chymotrypsin like)
- CTSG (cathepsin G)
- ELANE (elastase, neutrophil expressed)
- F10 (coagulation factor X)
- F11 (coagulation factor XI)
- F12 (coagulation factor XII)
- F2 (coagulation factor II, thrombin)
- F7 (coagulation factor VII)
- F9 (coagulation factor IX)
- GZMA (granzyme A)
- GZMB (granzyme B)
- GZMH (granzyme H)
- GZMK (granzyme K)
- GZMM (granzyme M)
- HABP2 (hyaluronan binding protein 2)
- HGFAC (HGF activator)
- HPN (hepsin)
- KLK1 (kallikrein 1)
- KLK10 (kallikrein related peptidase 10)
- KLK11 (kallikrein related peptidase 11)
- KLK12 (kallikrein related peptidase 12)
- KLK13 (kallikrein related peptidase 13)
- KLK14 (kallikrein related peptidase 14)
- KLK15 (kallikrein related peptidase 15)
- KLK2 (kallikrein related peptidase 2)
- KLK3 (kallikrein related peptidase 3)
- KLK4 (kallikrein related peptidase 4)
- KLK5 (kallikrein related peptidase 5)
- KLK6 (kallikrein related peptidase 6)
- KLK7 (kallikrein related peptidase 7)
- KLK8 (kallikrein related peptidase 8)
- KLK9 (kallikrein related peptidase 9)
- KLKB1 (kallikrein B1)
- MASP1 (MBL associated serine protease 1)
- MASP2 (MBL associated serine protease 2)
- OVCH1 (ovochymase 1)
- PLAT (plasminogen activator, tissue type)
- PLAU (plasminogen activator, urokinase)
- PLG (plasminogen)
- PROC (protein C, inactivator of coagulation factors Va and VIIIa)
- PRSS1 (serine protease 1)
- PRSS12 (serine protease 12)
- PRSS2 (serine protease 2)
- PRSS21 (serine protease 21)
- PRSS22 (serine protease 22)
- PRSS23 (serine protease 23)
- PRSS27 (serine protease 27)
- PRSS3 (serine protease 3)
- PRSS33 (serine protease 33)
- PRSS35 (serine protease 35)
- PRSS36 (serine protease 36)
- PRSS38 (serine protease 38)
- PRSS41 (serine protease 41)
- PRSS42P (serine protease 42, pseudogene)
- PRSS45P (serine protease 45, pseudogene)
- PRSS46P (serine protease 46, pseudogene)
- PRSS48 (serine protease 48)
- PRSS53 (serine protease 53)
- PRSS55 (serine protease 55)
- PRSS56 (serine protease 56)
- PRSS57 (serine protease 57)
- PRSS58 (serine protease 58)
- PRSS8 (serine protease 8)
- PRTN3 (proteinase 3)
- ST14 (ST14 transmembrane serine protease matriptase)
- TMPRSS11A (transmembrane serine protease 11A)
- TMPRSS11B (transmembrane serine protease 11B)
- TMPRSS11D (transmembrane serine protease 11D)
- TMPRSS11E (transmembrane serine protease 11E)
- TMPRSS11F (transmembrane serine protease 11F)
- TMPRSS12 (transmembrane serine protease 12)
- TMPRSS13 (transmembrane serine protease 13)
- TMPRSS15 (transmembrane serine protease 15)
- TMPRSS2 (transmembrane serine protease 2)
- TMPRSS3 (transmembrane serine protease 3)
- TMPRSS4 (transmembrane serine protease 4)
- TMPRSS5 (transmembrane serine protease 5)
- TMPRSS6 (transmembrane serine protease 6)
- TMPRSS7 (transmembrane serine protease 7)
- TMPRSS9 (transmembrane serine protease 9)
- TPSAB1 (tryptase alpha/beta 1)
- TPSB2 (tryptase beta 2)
- TPSD1 (tryptase delta 1)
- TPSG1 (tryptase gamma 1)

Link: https://www.ebi.ac.uk/interpro/entry/IPR018114
